Organism: Mus musculus (genes given as human orthologs)
Source: Harmonizome dataset MPO Gene-Phenotype Associations
Set type: phenotype
Association: gene-phenotype associations from phenotyping studies of knockout mice
Measurement: association by various assays depending on phenotype

Genes (50):
NDRG1, PRF1, MCM4, BRCA1, BMF, POLD1, RC3H1, CHD2, MLH1, KRAS, PRDX1, PRKDC, TP53BP1, CDKN2A, CDKN1A, IFNG, EPM2A, MDM2, EGR1, HACE1, PMS2, TP53, SPI1, ATM, MTF1,
RNF8, SRPX, MGMT, SKIL, TP73, MSH2, IKZF1, ZEB1, RUNX1, MCM2, BRCA2, LIG4, ATAD5, TCF3, E2F1, CDKN2C, UIMC1, PTEN, COP1, NBN, H2AX, XRCC6, TP53BP2, HTATIP2, RAD50

Set: increased t cell derived lymphoma incidence
higher than normal incidence of a group of heterogeneous lymphoid tumors representing malignant transformations of T-lymphocytes (Mammalian Phenotype Ontology, MP_0002024)
Link: http://www.informatics.jax.org/searches/Phat.cgi?id=MP:0002024
